Organism: Homo sapiens
Source: Enrichr library GO Biological Process 2026
Set type: genes annotated to a Gene Ontology biological process
Resource: http://www.geneontology.org/

Genes (432):
ABCA1, ABCA7, ACADL, ACHE, ACSL1, ACTB, ACTL6A, ACTL6B, ACVR1, ACVR1B, ADAM7, ADAM8, ADCYAP1, ADIPOQ, ADIPOR1, ADIPOR2, ADRA1A, ADRA1D, ADRA2A, ADRB1, ADRB2, ADRB3, AGO2, AGPAT1, AGPAT2,
AGT, ALMS1, ALOX12B, ALPL, ALX1, ANGPT1, ANGPT2, APC, APELA, APOA5, APOC2, APOE, APP, APPL2, ARID1A, ARID4A, ARID4B, AVP, AVPR1A, AVPR1B, AVPR2, AXIN2, B4GALT5, BAD, BAMBI,
BATF, BCL7A, BCL7B, BCL7C, BCL9L, BICRA, BICRAL, BMP1, BMP2, BMP4, BMPR1A, BMPR1B, BMPR2, BRD9, BRMS1, BRMS1L, BSCL2, BTN3A1, C1QBP, C1QTNF3, CACNA1C, CACNA1S, CACNA2D1, CACNA2D2, CACNA2D3,
CACNA2D4, CACNB1, CACNB2, CACNB3, CACNB4, CACNG1, CADM1, CARD9, CAV1, CCDC18, CCDC88B, CCN3, CCR2, CD14, CD28, CD36, CEBPB, CFL1, CIDEA, CLEC6A, CLEC9A, CMKLR1, CNOT3, COL1A1, COPS3,
CPT2, CRB2, CRH, CRHR1, CRHR2, CRTAM, CTNNB1, CXCL12, CXCR4, CYP27B1, DAB2, DBH, DCSTAMP, DECR1, DEF8, DIO2, DLK1, DPF2, DSG1, DSG2, DSP, DYNC1H1, EBF2, ECRG4, EGF,
EHMT1, EIF2AK2, ELOVL3, ELOVL6, ENO1, EPAS1, EREG, ESRRB, ESRRG, ETV4, EZH2, F2R, F2RL1, FABP4, FABP5, FERMT2, FFAR4, FGA, FGB, FGF2, FGF21, FGG, FGR, FH, FOXA2,
FOXC1, FOXD1, FOXJ1, FOXM1, FST, G0S2, GADD45G, GAS6, GATA5, GATM, GCNT2, GDNF, GH1, GHR, GHRH, GHRHR, GHRL, GHSR, GJA1, GLIPR2, GLMN, GNAQ, GNAS, GPIHBP1, GPR3,
GRB10, GRP, GRPR, HADH, HAP1, HCAR2, HCRT, HDAC1, HDAC2, HDAC3, HHLA2, HILPDA, HLA-G, HSF1, HTR2B, IFI16, IFNG, IGF1R, IL10, IL12B, IL13, IL15, IL17F, IL18, IL1A,
IL1B, IL2, IL20, IL21, IL23A, IL26, IL33, IL4, IL4R, IL6, ING1, ING2, INHBA, INHBB, INPP5K, INS, IRF4, ITGAX, ITK, JAK2, KAT2A, KDM1A, KDM3A, KDM6B, KHDC3L,
KISS1, KISS1R, KLRF2, KSR2, LBP, LCN2, LEF1, LEP, LEPR, LETMD1, LHX1, LILRA2, LILRA5, LILRB2, LOXL2, LPIN1, LPL, LRG1, LRP1, LRPAP1, LURAP1, MACROH2A1, MACROH2A2, MAP3K13, MC4R,
MDK, MED1, MESP1, MFAP2, MFN2, MIF, MMRN2, MRGPRX2, MTOR, NCOA1, NCOA2, NCOA3, NELL1, NFAM1, NKX6-1, NLRP2, NLRP5, NLRP7, NMB, NMBR, NME2, NOG, NOX5, NPPB, NPR1,
NR2C2, NSRP1, NUMA1, OGT, OLFM1, OMA1, OOEP, OTX2, OVOL2, OXT, OXTR, PADI6, PDGFB, PDGFC, PDPN, PEMT, PER2, PHF10, PHOX2B, PIK3CD, PIK3CG, PKP1, PLA2G3, PLA2R1, PLAC8,
PLCB1, PLEKHM1, PPARG, PPARGC1A, PPARGC1B, PPIB, PRDM16, PRKAA1, PRKAB1, PRKAB2, PRKCA, PRKCH, PRL, PRLR, PTGER4, PTH2R, PTK2, PTN, PTPN11, RBBP4, RBBP7, RBM19, REST, RFX3, RGCC,
ROCK1, RPS19, RREB1, RTN4, RUFY4, S100A13, SAA1, SACK1A, SAP130, SAP30, SAP30L, SCAMP5, SCD, SCX, SDCBP, SERPINE1, SERPINF2, SHH, SIN3A, SINHCAF, SIRT1, SIRT6, SIX1, SIX4, SLC11A1,
SLN, SMAD2, SMAD3, SMAD4, SMARCA2, SMARCA4, SMARCB1, SMARCC1, SMARCD1, SMARCE1, SMO, SMTNL1, SMURF2, SNAI1, SNX4, SOD1, SORL1, SOX11, SOX5, SOX6, SOX8, SOX9, SPRR5, SS18, STAT6,
STRA6, SUDS3, SYDE1, SYK, TAPT1, TBXA2R, TCF7L2, TERT, TET1, TGFB1, TGFB1I1, TGFB2, TGFB3, TGFBR1, TGFBR2, THRA, TIAM1, TLE6, TLR9, TMEM119, TMEM64, TMIGD2, TMPRSS12, TNF, TNFRSF11A,
TNFSF11, TNFSF4, TP73, TREM2, TRIM16, TRPM4, TRPM8, TRPV2, TSHR, TSKU, TWIST1, TXK, UCN, UCP1, UCP2, UCP3, UTP25, VAMP7, VAMP8, VDR, VEGFA, WFDC2, WNT5A, WWTR1, XBP1,
YBX2, ZBED2, ZBED3, ZBTB16, ZBTB7B, ZNF516, ZNF703

Gene set: Positive Regulation of Multicellular Organismal Process (GO:0051240)
